Organism: Caenorhabditis elegans
Source: WormEnrichr library GO Molecular Function AutoRIF
Set type: genes linked to the term through PubMed papers that mention both

Genes (31):
- cup-4 (Acetylcholine receptor-like protein cup-4)
- unc-93 (Putative potassium channel regulatory protein unc-93)
- des-2 (Acetylcholine receptor DES-2-like protein;Acetylcholine receptor subunit alpha-type des-2)
- tmd-2 (Tropomodulin)
- unc-32 (V-type proton ATPase 116 kDa subunit a 1)
- sup-9 (Two pore potassium channel protein sup-9)
- unc-38 (Acetylcholine receptor subunit alpha-type unc-38)
- vha-1 (V-type proton ATPase 16 kDa proteolipid subunit c 1)
- pept-3 (Peptide transporter 3)
- vha-6 (V-type proton ATPase 116 kDa subunit a 3)
- pept-2 (Peptide transporter family 2)
- pept-1 (Peptide transporter family 1)
- acr-16 (Acetylcholine receptor subunit alpha-type acr-16)
- osm-9 (Ion transport domain-containing protein)
- vha-5 (V-type proton ATPase 116 kDa subunit a 2)
- vha-4 (V-type proton ATPase 21 kDa proteolipid subunit c'')
- exp-1 (Gamma-aminobutyric acid receptor exp-1)
- vha-11 (V-type proton ATPase subunit C)
- F46C5.9 (WD_REPEATS_REGION domain-containing protein)
- dat-1 (Sodium-dependent dopamine transporter)
- kvs-1 (BTB domain-containing protein)
- acr-2 (Acetylcholine receptor subunit beta-type acr-2)
- ric-3 (Resistance to inhibitors of cholinesterase protein 3)
- deg-3 (Acetylcholine receptor subunit alpha-type deg-3)
- avr-15 (Ig-like domain-containing protein;Neurotransmitter-gated ion-channel transmembrane domain-containing protein)
- sup-10 (Putative potassium channel regulatory protein sup-10)
- acr-3 (Acetylcholine receptor subunit beta-type acr-3)
- vha-7 (V-type proton ATPase 116 kDa subunit a 4)
- unc-49 (Gamma-aminobutyric acid receptor subunit beta;Neur_chan_memb domain-containing protein;Neurotransmitter-gated ion-channel ligand-binding domain-containing protein;Neurotransmitter-gated ion-channel transmembrane domain-containing protein;uncharacterized protein)
- odr-10 (Serpentine receptor class r-10)
- nstp-10 (GDP-fucose transporter;Sugar phosphate transporter domain-containing protein)

Gene list: amino acid transmembrane transporter activity (GO:0015171)
